# ornithine carbamoyltransferase activity

Organism: Nakaseomyces glabratus CBS 138
Source: Gene Ontology annotations
Aspect: molecular function
Evidence codes: IEA electronic annotation

Catalysis of the reaction: carbamoyl phosphate + L-ornithine = phosphate + L-citrulline.

Genes annotated directly (1):
- CAGL0I10791g: enables, IEA

Identifier: GO:0004585
Parent terms: is a carboxyl- or carbamoyltransferase activity
